Organism: Caenorhabditis elegans
Source: GTRD 18.06
Method: at least one ChIP-seq meta-cluster of the factor in the promoter, -1000 to +100 bp from the transcription start site

Bound genes (7):
ZK994.7, F58G1.11, ZK994.t2, pck-2, F44E5.4, kin-14, F44E5.5

Factor: dpff-1 (Zinc finger protein dpff-1)
